Organism: Mus musculus
Source: RegNetwork

Targets (287):
Hmbox1, Sertm1, Nufip2, Capza3, Cdca4, Nfxl1, Cntd1, Ldlrad4, Egln2, Carmil1, Tmigd1, Oser1, 4921539E11Rik, Gtpbp2, Cenpl, Tnfrsf18, Tmem170, Ptprt, Mbnl1, Fgf10, Nnat, Serpine1, Fbxw14, Ptp4a2, Anxa11,
Fst, Foxj3, Bcor, Mageh1, Vdac3, Stc2, Smarca4, Cldn8, Tshz1, Gjd2, Slc39a10, Dyrk1a, Mllt3, Fkbp3, Dhx40, Qtman, 2510009E07Rik, Hoxc5, Tfap2b, Kalrn, Klhdc2, Cxxc5, Bfar, Efnb2, Hnrnpd,
Sh3rf1, Rgs8, Kcnk13, Stxbp1, Rpgrip1l, Neurod6, Syncrip, Cntn5, Tent4b, Prom1, Itpr1, Atf1, Chmp5, Creb1, Gpcpd1, Thrb, Mrgbp, Hycc1, Dpt, Dnajc27, Wfdc6a, Epo, Lyg2, Aff4, Plekhh2,
Ncdn, Smgc, Rnf145, Pgcka1, Sfxn1, Cct6b, Fam135a, Map2k1, Arhgap21, Pex7, Sall3, Iffo2, Clmp, Itm2a, Git1, Zfp346, Cdipt, Elk3, Gm11992, Saxo6, Cdc5l, Fam133b, Rps6kb1, Zfp148, Zbtb43,
Zfhx3, Ccdc92b, Zfp831, Dnaaf11, Gabra2, Map3k9, Bmper, Ptbp2, Crym, Dusp2, Srsf11, Hnrnpdl, Rftn1, Crebzf, Arih1, Upf2, Igsf5, Strip1, Marchf8, Zbtb34, Ubqln2, Egfl6, Tmem87a, Tm9sf3, Dpf2,
Hsph1, Pkp4, Camkk1, Mef2c, Sec24c, Gm5460, Ppp2r2a, Agfg2, Dek, Klhl13, Dip2c, Lin28b, Snrk, Zpld1, Sorbs2, Paqr9, Hnrnph3, Hsd17b11, Mastl, Patz1, Spats2l, Arhgap36, Notch2, Chd9, Cabp5,
Dcc, Wtap, Nrarp, Hdlbp, Ttn, Tnn, Snx3, Pds5b, Rbbp5, Lmo2, Cacna1d, Fzd1, Pard3, Cstf3, Phactr3, Taok1, Itga7, Ap3m1, Wfdc6b, Fbxw16, Hnrnpul2, Rnf186, Gria3, Magee1, Atp6v1e2,
Ccar1, Plpp2, Rnase10, Mn1, Hbp1, Ankrd40, Zfp423, Hnrnpab, Cbx6, Jade1, Pdcd10, Acan, Impdh1, Ank3, Reps2, Srgap3, Tmed7, Mindy2, Prdm8, Slc35a3, Ccn3, Foxi1, Cab39, Sox5, Slf2,
Ppp4r3a, Serp1, Heatr1, Senp6, Cul3, Cpxcr1, Bpnt2, Snx7, Ptger3, Maco1, Abca4, Asph, Ubqln1, Arhgap17, 4930519G04Rik, Tnc, Epc1, Rlim, Brd10, Get4, Cd44, Luzp2, Pten, Trappc11, Nipsnap2,
Brs3, Zfp384, Rhot1, Amph, Tigar, Synj1, Scamp1, Ryr2, Peli1, Rtl3, Herc2, Mapk6, Kcnc3, Zfr, Zfhx4, Mrpl3, BC024479, Dema1, Cdkal1, Dync1i2, Gpi1, Ccdc117, Sgms1, Bclaf1, Glcci1,
Brsk1, Gprc5c, Phip, Hs3st5, Cnot4, Son, Phf21a, Grpr, Tnrc6c, Lrfn2, Armcx3, Pitpnc1, Tmem260, Cavin4, Slc5a6, Slitrk5, C77370, Ei24, Rin3, Ccdc192, Atp5mc3, Foxd3, Epha7, Cst11, Csnk1g1,
Cd244a, Arhgap9, Shisa7, BC018242, Slc8a1, Frk, Abcf2, Elovl5, Pafah1b1, Eif2ak3, Fam98b, Snapc1

Regulator: mmu-miR-425-5p
